16288011-SuppTable1
Homo sapiens, Harmonizome dataset GeneSigDB Published Gene Signatures

Study: PMID:16288011
Link: http://genesigdb.org/genesigdb/signaturedetail.jsp?signatureId=16288011-SuppTable1
Set type: PubMedID
Association: gene-PubMedID associations by PubMedID of publication reporting gene signature
Measurement: association by data aggregation

Genes (65):
- ADNP (activity dependent neuroprotector homeobox)
- NELFA (negative elongation factor complex member A)
- RDH5 (retinol dehydrogenase 5)
- GLI2 (GLI family zinc finger 2)
- OCM (oncomodulin)
- PLEKHA1 (pleckstrin homology domain containing A1)
- TRPV4 (transient receptor potential cation channel subfamily V member 4)
- GNE (glucosamine (UDP-N-acetyl)-2-epimerase/N-acetylmannosamine kinase)
- OMP (olfactory marker protein)
- SURF1 (SURF1 cytochrome c oxidase assembly factor)
- SCN2B (sodium voltage-gated channel beta subunit 2)
- SLC22A11 (solute carrier family 22 member 11)
- AP3S2 (adaptor related protein complex 3 subunit sigma 2)
- UXT (ubiquitously expressed prefoldin like chaperone)
- MPIG6B (megakaryocyte and platelet inhibitory receptor G6b)
- OPA3 (outer mitochondrial membrane lipid metabolism regulator OPA3)
- PLA2G2A (phospholipase A2 group IIA)
- B4GALT5 (beta-1,4-galactosyltransferase 5)
- LDB1 (LIM domain binding 1)
- FGFR3 (fibroblast growth factor receptor 3)
- DNAI2 (dynein axonemal intermediate chain 2)
- EXT1 (exostosin glycosyltransferase 1)
- ADAMTS2 (ADAM metallopeptidase with thrombospondin type 1 motif 2)
- ASCL2 (achaete-scute family bHLH transcription factor 2)
- APP (amyloid beta precursor protein)
- KCNJ15 (potassium inwardly rectifying channel subfamily J member 15)
- TMPRSS4 (transmembrane serine protease 4)
- TCEA1 (transcription elongation factor A1)
- PGAM1 (phosphoglycerate mutase 1)
- DKKL1 (dickkopf like acrosomal protein 1)
- TOP3B (DNA topoisomerase III beta)
- BARD1 (BRCA1 associated RING domain 1)
- TIMM10 (translocase of inner mitochondrial membrane 10)
- STK11 (serine/threonine kinase 11)
- INSL6 (insulin like 6)
- SNAP91 (synaptosome associated protein 91)
- RPL39L (ribosomal protein L39 like)
- CISH (cytokine inducible SH2 containing protein)
- LRP8 (LDL receptor related protein 8)
- GUCY1A1 (guanylate cyclase 1 soluble subunit alpha 1)
- RPS16 (ribosomal protein S16)
- RP1 (RP1 axonemal microtubule associated)
- TGM2 (transglutaminase 2)
- LILRB5 (leukocyte immunoglobulin like receptor B5)
- ICAM5 (intercellular adhesion molecule 5)
- PLCE1 (phospholipase C epsilon 1)
- SCD (stearoyl-CoA desaturase)
- MAFG (MAF bZIP transcription factor G)
- GSTT2 (glutathione S-transferase theta 2 (gene/pseudogene))
- BMP15 (bone morphogenetic protein 15)
- TIAL1 (TIA1 cytotoxic granule associated RNA binding protein like 1)
- PALS2 (protein associated with LIN7 2, MAGUK p55 family member)
- ARL2 (ARF like GTPase 2)
- BCAT2 (branched chain amino acid transaminase 2)
- HHEX (hematopoietically expressed homeobox)
- ERCC1 (ERCC excision repair 1, endonuclease non-catalytic subunit)
- PCDHA4 (protocadherin alpha 4)
- PFKFB4 (6-phosphofructo-2-kinase/fructose-2,6-biphosphatase 4)
- PCDHB10 (protocadherin beta 10)
- L1CAM (L1 cell adhesion molecule)
- ORM1 (orosomucoid 1)
- CORO2A (coronin 2A)
- CCNA1 (cyclin A1)
- APOA1 (apolipoprotein A1)
- EPHX1 (epoxide hydrolase 1)
